positive regulation of hh target transcription factor activity (GO:0007228)
Homo sapiens, miEAA, GO Annotations indirect mature

microRNAs (34):
- hsa-miR-8485
- hsa-miR-567
- hsa-miR-3941
- hsa-miR-7108-3p
- hsa-miR-1292-3p
- hsa-miR-324-5p
- hsa-miR-6818-5p
- hsa-miR-4789-5p
- hsa-miR-362-3p
- hsa-miR-20a-3p
- hsa-miR-329-3p
- hsa-miR-1471
- hsa-miR-125b-5p
- hsa-miR-338-3p
- hsa-miR-595
- hsa-miR-6867-5p
- hsa-miR-326
- hsa-miR-1913
- hsa-miR-6887-3p
- hsa-miR-147a
- hsa-miR-223-5p
- hsa-miR-324-3p
- hsa-miR-4781-3p
- hsa-miR-218-5p
- hsa-miR-124-3p
- hsa-miR-4789-3p
- hsa-miR-335-5p
- hsa-miR-331-3p
- hsa-miR-548az-5p
- hsa-miR-4313
- hsa-miR-297
- hsa-miR-548t-5p
- hsa-miR-6882-3p
- hsa-miR-603
